# tegula

Organism: Drosophila melanogaster
Source: Alliance of Genome Resources curated wild-type expression

The most proximal part of the anterior margin of the wing hinge. It is tightly packed with sensilla, bearing ~16 campaniform, 7 trichoid, 3 macrochaetae, 4 microchaetae.

Genes expressed here (3):
- fru (fruitless): (adult stage, in situ reporter) PMID:15211467
- wg (wingless): (adult stage, in situ reporter) PMID:10704395
- smid (smallminded): (adult stage, in situ reporter) PMID:8788252

Further genes annotated to more specific terms (1):
ato

Identifier: FBbt:00004730
Parent terms: is a section of wing margin; part of wing hinge; part of anterior wing margin
Child terms with annotated genes: chordotonal organ of tegula (1)
